# mdt-15 (Mediator of RNA polymerase II transcription subunit 15)

Organism: Caenorhabditis elegans
Source: ChIP-Atlas target genes
Method: ChIP-seq peaks within 1 kb of the transcription start site, averaged over public experiments; at most 1,000 genes are listed

Genes ranked by mean peak score (1000):
Y105C5A.1 dhhc-9 hmg-1.2 Y105C5A.1272 Y105C5A.1268 C55C3.8 tub-2 Y71G12A.5 Y18D10A.4 Y53G8AM.8 vps-32.1 icd-1 C56C10.7 set-16 drr-2 C26H9A.3 Y80D4G.2 swsn-1 gei-4 F44E5.4 Y62E10A.3 C37C3.9 C37C3.2 C37C3.18 melo-1
siah-1 epc-1 Y111B2A.12 trap-3 sec-61.B unc-33 Y57G11C.8 Y53G8AM.2 mig-38 F40F11.3 hsp-16.49 hsp-16.11 din-1 let-526 F48C1.3 vps-25 Y43F8B.2 cbp-1 ins-39 cnk-1 ZK1053.2 zfp-3 hsp-16.1 lin-40 W05H12.4
C01A2.1 tasp-1 rpl-37A rnf-113 bop-1 K01G5.10 lit-1 clec-9 C53C11.4 tos-1 eef-1G ctf-4 frm-5.2 Y8A9A.2 mtm-3 fbxb-58 trf-2 sys-1 F02C12.3 dpy-23 cnb-1 F55C10.5 nurf-1 rps-10 tmem-39
wip-1 larp-1 Y59A8B.24 bet-2 aakg-5 Y39E4B.6 T27A8.7 ogt-1 gei-8 mai-2 B0546.4 fbxa-75 hsp-90 C47E8.4 C47E8.11 prp-19 emb-1 K10D2.5 vha-12 epg-9 Y57G11C.22 Y62H9A.7 jmjd-2 sas-4 F10E9.11
F10E9.10 hsp-16.41 hsp-16.2 F58D5.5 cct-7 T10B5.4 K08D8.6 K08D8.1 mog-4 wts-1 T20F10.2 F39E9.14 rbr-2 pqn-59 Y51B9A.5 lig-4 akap-17A clk-2 C07H6.2 rab-7 mex-1 W03C9.5 rps-19 hsr-9 R09F10.8
Y65B4A.8 tag-340 nhl-2 M04B2.4 C09E9.1 vab-10 Y54F10BM.9 epn-1 cyn-10 T07F10.3 C29F9.8 sre-47 F07H5.13 T26A8.4 pdtf-1 mif-4 ipla-6 ccar-1 Y41E3.13 pinn-1 rom-4 chd-7 B0205.9 wbp-4 hsp-3
F56G4.6 C15H9.5 crh-2 egg-5 attf-2 F09G2.2 C43G2.3 spcs-3 K12H4.6 K12H4.5 K12H4.3 W06H8.6 K02E2.11 taf-3 madd-3 eif-3.B gsox-1 shc-1 pqn-87 cutl-20 rpl-15 K11H12.8 K11H12.1 mbk-1 gsa-1
ntl-2.1 unc-14 eef-1A.2 ZK1248.17 H41C03.3 swt-4 srh-246 Y61B8B.3 jun-1 C16D2.1 hrpr-1 F16B12.6 pck-2 gid-7 cls-2 R107.5 rpl-3 let-70 klc-1 atg-7 taf-12 Y57G11C.1130 gldi-8 lgl-1 iff-2
F54C9.14 ftt-2 hat-1 M03C11.3 ran-1 dkc-1 sec-61.G F32D8.7 F32D8.13 hsp-1 clec-196 unc-82 ubc-25 Y56A3A.7 cpi-2 R01B10.3 wac-1.1 unc-76 unc-26 cct-8 Y55F3AR.2 Y119C1B.10 D1007.15 aha-1 K08F11.1
C25A1.15 unc-37 rpt-6 his-72 let-630 hcp-6 Y38C1AA.1 B0353.1 hel-1 gcy-28 cdc-48.1 C26D10.4 C06A1.6 W04C9.4 ahsa-1 C01G10.7 xnp-1 lsm-6 clec-223 cav-2 micu-3 egl-30 C53H9.4 let-99 hsb-1
unc-40 pph-4.1 npp-7 Y75B8A.31 Y65A5A.2 rpl-35 dot-1.1 H05C05.1 cebp-1 col-71 Y49F6B.2 set-26 tsr-2 his-68 his-67 alg-5 ZK1010.10 gpb-1 F44E5.17 tent-5 atfs-1 Y71H2B.8 K11D2.4 acy-1 intk-1
clc-23 H05C05.2 sco-1 C01F1.6 rml-4 hil-7 attf-5 Y73B6BL.29 kola-3 dcp-66 cnnm-2 R04E5.9 C49A9.10 nhr-256 F44E2.9 F44E2.8 jtr-1 Y77E11A.7 calu-1 zip-11 mob-3 mrt-2 nhx-8 lin-23 xbp-1
myrf-1 smg-8 K04B12.2 rps-24 rpn-3 hsp-110 F54H12.10 rbm-39 atg-3 vha-1 sqv-3 snx-13 snr-1 pptr-2 spin-4 rsp-3 hmg-20 miz-1 fce-2 T03D3.5 F48F5.8 casc-3 F11C3.1 ppm-1.G dagl-2
alh-11 T17H7.7 F25H9.7 ppcd-1 lin-59 lin-66 T27A1.1 rpl-10a Y71F9AL.9 Y38E10A.24 Y38E10A.22 F57G12.1 fzr-1 rps-23 rpc-1 dpm-3 C42D4.18 twf-2 try-6 ric-3 F53H4.6 unc-108 sec-61.A rps-18 rcat-1
vps-60 epg-7 F41E6.15 Y46E12BL.2 ufd-3 C05C10.5 ppm-2 set-21 rpl-7A rpl-7 rab-11.1 hda-11 xpo-7 Y71F9AR.2 sym-4 glo-4 T16G1.9 T16G1.18 nhr-1 arf-1 hgap-1 ceh-83 spd-1 rpl-12 lin-54
glel-1 pifk-1A Y34D9A.3 F38B7.3 F38B7.17 F54F2.6 cec-1 sgt-1 egl-10 cox-5A btbd-10 kgb-1 T07A9.12 C53B4.3 C45G9.2 C45G9.11 sws-1 mrps-35 meic-1 serp-1.1 rps-3A ifet-1 F13A7.14 pigm-1 lgg-2
B0491.6 vav-1 orai-1 hrpa-1 F26G1.1 sms-2 lin-28 arr-1 smu-2 rps-28 fust-1 Y49F6B.8 Y41D4B.4 C18D4.6 tag-124 lin-13 Y49A10A.2 E02H1.1 xnd-1 madf-11 wdr-37 F10G7.5 lrpr-1 kcc-2 unc-112
cdc-42 his-66 his-65 his-58 his-57 his-47 cyp-31A2 F09C8.2 puf-9 atat-2 R08C7.11 mog-3 malt-1 ceh-38 C31H5.4 jmjc-1 his-62 his-61 T28F2.2 set-2 mdt-26 ift-43 fut-3 rps-16 rbc-1
mut-15 gly-9 fib-1 vhp-1 lin-49 bag-1 rpa-2 drap-1 C06A6.2 tba-1 cox-5B R05D7.2 marc-6 spc-1 pfd-5 exos-9 snr-4 madf-2 ida-1 srr-10 eas-1 clic-1 atx-2 ecps-1 eel-1
K05F1.6 zip-2 snf-10 T13C5.6 C14F11.7 rpl-18A cyc-2.1 Y17G9B.5 scpl-3 rpl-11.2 brc-1 ska-3 rsf-1 rps-12 R13A5.7 dhhc-4 ZK757.1 mig-5 cct-1 tufm-2 exoc-7 mppb-1 fem-3 meg-3 dhhc-1
Y40A1A.2 ubxn-3 ubql-1 pdi-3 coa-3 F35D11.4 phf-15 ldp-1 F13C5.2 pqn-51 K11D12.14 lips-15 ceh-100 slc-46A hsp-60 Y22D7AL.10 rsp-2 rsp-1 spsb-1 srh-89 mtx-1 dnj-12 F25E5.1 rict-1 gfm-1
acy-3 sluh-7 ife-3 B0348.10 rsp-6 C33H5.13 cyn-4 copz-1 arid-1 T07A9.14 tpp-2 seip-1 rbbp-5 Y25C1A.8 tag-131 F53C3.6 syf-2 K04G7.1 eelo-2 W02H5.2 W02H5.19 W02H5.11 R06A10.4 ska-1 Y106G6H.16
F32D8.5 F32D8.4 F32D8.14 lsy-13 lmtr-3 his-48 gtsf-1 atp-5 W09C5.12 strt-7 sld-2 larp-5 dhhc-3 tmem-107 rps-26 ced-5 ash-2 nosr-1 F01D4.5 swsn-4 spo-11 mrps-28 Y71A12B.12 K02E2.6 F26F4.8
gcy-35 T04D3.5 otub-2 pld-1 C04G6.2 tag-72 oga-1 C25A1.1 npp-8 C04A11.5 ZC262.7 wapl-1 pat-6 htz-1 dnj-5 F01F1.3 F01F1.15 F01F1.11 hda-6 cye-1 F41H10.4 Y55B1AR.2 F55C5.17 ZC506.1 T22C1.11
eat-16 pole-1 Y73C8B.9 Y73C8B.3 K12H6.12 ndab-2 kin-19 hlh-11 his-32 his-31 cest-5.1 cee-1 F26F4.9 F26F4.12 C01B10.9 Y47H10A.4 Y105C5A.10 unc-60 lsy-12 F53E2.2 Y39B6A.43 npp-20 hxk-3 elk-2 wshc-4
xrep-4 rpl-41.2 rpl-41.1 gnrr-1 cey-2 C06B8.7 ttr-57 srw-82 F46B3.23 mlk-1 ekl-5 abl-1 scpl-1 cwc-15 M01E5.4 Y73F8A.13 Y73F8A.12 prx-1 mgrn-1 Y54E10A.10 fbxa-221 T05A12.4 T05A12.3 F43G6.8 ceh-20
F55A11.6 aak-2 sknr-1 R119.5 lron-10 hpr-9 vha-15 Y87G2A.18 Y87G2A.1 tag-30 let-92 ech-2 Y32B12B.2 Y32B12B.1 nrde-2 npp-13 cct-2 atad-3 M01F1.9 B0457.2 ssl-1 klp-6 hut-1 B0284.3 zyg-1
sam-4 ddl-1 K10C3.4 F59E12.17 dnj-13 arrd-1 F54D5.9 B0511.11 sdc-2 pdi-6 nhr-48 F58F12.1 F54D5.5 klp-13 swsn-7 lgg-1 cup-14 ndub-8 Y41D4A.6 Y41D4A.4 vps-39 rpl-11.1 pqn-21 mrpl-15 T22F3.2
mrps-21 jmjd-1.2 F29B9.11 srh-2 vig-1 taf-7.2 T28B8.1 mrpl-18 phka-1 cox-6B cey-1 nduc-2 Y71H2AM.20 unc-94 saeg-2 skp-1 zip-9 ceh-74 F17C11.26 top-2 sre-23 npp-3 set-20 tre-1 mnk-1
dad-1 T24B8.3 T02E1.2 fubl-1 Y54G11A.2 riok-1 pfd-4 B0035.3 B0035.22 cmtr-1 R11.4 B0205.1 sor-3 fkb-6 F31D4.2 F26G1.15 vps-20 his-6 his-5 gmeb-1 eif-4A3 C09B7.2 slc-25A42 pcm-1 mrpl-45
madf-9 cfim-1 atf-4 Y119D3B.12 T04C10.11 unc-84 nhr-49 ints-8 mec-6 F53E10.6 idpp-15 ZC21.10 ZC443.3 ZC443.2 W05B5.1 sax-7 pde-6 hmg-11 hlh-4 clec-140 Y95B8A.6 T05G5.1 T05A7.6 pir-2 unc-23
smc-3 gpa-7 Y23H5B.3 mek-5 F29A7.6 F29A7.3 C37A2.8 sup-17 syd-2 ech-1.2 tag-325 supr-1 dnj-28 srsx-6 gldi-4 nol-10 cec-5 rpl-22 ify-1 nsun-1 zip-1 slc-17.6 sec-15 pqn-70 C28G1.2
hpo-11 nlp-4 F59C6.18 col-181 his-60 his-59 T26C11.2 dsh-1 W01D2.3 rsd-3 T09B4.3 nasp-2 C50B6.3 csnk-1 fbp-1 dpy-27 rab-14 nipi-3 algn-14 M02B7.2 ugt-24 rbc-2 ndua-8 Y54F10AM.15 Y1A5A.1
R12B2.7 C49A9.6 C36E8.6 F10E9.7 F10E9.5 F10E9.4 gly-5 fbxb-97 Y116A8B.1 pabp-2 marc-3 vps-72 C17E4.11 rgs-8.2 nhr-141 Y39G10AR.11 nra-2 lin-53 usp-4 F17E5.2 vps-41 trp-2 tbc-10 Y97E10AR.1 unc-116
asp-19 mrck-1 fahd-1 ZK688.5 C18F10.7 ubc-6 aka-1 adm-2 F47B8.3 sqd-1 Y53F4B.7 kin-29 ddx-17 aip-1 lin-9 swp-1 rpl-23 rps-20 met-1 ekl-4 C43E11.12 thoc-5 F46H5.2 vps-51 nhr-47
lin-35 dnj-19 unc-115 his-18 his-17 panl-2 edc-4 cyl-1 mmad-1 Y76A2B.4 Y55H10A.2 C52E4.7 F36A2.7 wwp-1 ntl-11 rpl-13A ndk-1 gmps-1 cap-2 lias-1 cert-1 usp-3 sec-12 rps-6 enri-1
dnj-2 Y39G8B.2 K02B12.2 C27C12.4 C27C12.1 cdk-7 Y62H9A.9 Y54B9A.1 irld-1 meg-4 dhs-1 ZC13.1 Y105C5B.19 W04B5.8 F53E4.1 F39C12.1 C17H11.4 rbm-12 Y106G6D.5 pcyt-2.1 frm-7 wdr-12 mff-2 tiar-1 mrpl-55
daf-14 Y38H6C.16 lelo-4 C18A3.10 str-52 srbc-20 sec-23 rab-18 par-2 kbp-4 gei-13 dcs-1 Y48G10A.2 C15C6.3 set-4 rfc-2 pot-3 bed-1 tmem-208 ran-4 lron-8 epg-6 R07B7.10 zip-4 nol-58
wdr-83 ubr-5 crt-1 F29D10.1 ssup-72 pfd-1 F09E5.8 F01G4.6 ain-2 tric-1B.1 rpl-14 rga-8 pdr-1 pdl-1 mys-1 mdt-29 mdt-1.2 ippk-1 hst-6 cyk-4 cdc-73 W02D3.4 W02D3.13 VC5.2 sdc-1
rsu-1 gyf-1 micu-1 isp-1 islo-1 Y67H2A.2 vbh-1 mrpl-17 Y54E10A.6 pcf-11 F33E2.4 gna-1 srdf-3 B0024.11 Y71G12B.13 set-25 rpl-18 rnh-2 plrg-1 nrfl-1 mcd-1 calu-2 asd-1 T25D1.3 T09F3.4
